microRNA family: miR-221-3p/222-3p
Species: Mus musculus
Database: TargetScan Mouse
Method: predicted from conserved seed matches in 3' UTRs; 8mer sites are usually the strongest, then 7mer-m8 and 7mer-A1

Predicted targets whose best site is 3comp (1):
- Nectin1 (nectin cell adhesion molecule 1)

Predicted targets whose best site is 7mer-1a (121):
- Aak1 (AP2 associated kinase 1)
- Adipor1 (adiponectin receptor 1)
- Ajap1 (adherens junction associated protein 1)
- Ap3m1 (adaptor-related protein complex 3, mu 1 subunit)
- Arhgef7 (Rho guanine nucleotide exchange factor)
- Ark2c (arkadia (RNF111) C-terminal like ring finger ubiquitin ligase 2C)
- Ark2n (arkadia (RNF111) N-terminal like PKA signaling regulator 2N)
- Atp1b1 (ATPase, Na+/K+ transporting, beta 1 polypeptide)
- Atxn7 (ataxin 7)
- Baz2b (bromodomain adjacent to zinc finger domain, 2B)
- Bcl11b (B cell leukemia/lymphoma 11B)
- Bmerb1 (bMERB domain containing 1)
- Bysl (bystin-like)
- Ca2 (carbonic anhydrase 2)
- Ccdc171 (coiled-coil domain containing 171)
- Cd2ap (CD2-associated protein)
- Cdh2 (cadherin 2)
- Cdk8 (cyclin dependent kinase 8)
- Cenpo (centromere protein O)
- Chd7 (chromodomain helicase DNA binding protein 7)
- Chfr (checkpoint with forkhead and ring finger domains)
- Cldnd1 (claudin domain containing 1)
- Clint1 (clathrin interactor 1)
- Cmtm4 (CKLF-like MARVEL transmembrane domain containing 4)
- Cnot2 (CCR4-NOT transcription complex, subunit 2)
- Crk (Crk proto-oncogene, adaptor protein)
- Cttn (cortactin)
- Dkk2 (dickkopf WNT signaling pathway inhibitor 2)
- Dlg2 (discs large MAGUK scaffold protein 2)
- Dnaja2 (DnaJ heat shock protein family (Hsp40) member A2)
- Dnal1 (dynein, axonemal, light chain 1)
- E2f2 (E2F transcription factor 2)
- Ecpas (Ecm29 proteasome adaptor and scaffold)
- Elavl2 (ELAV like RNA binding protein 2)
- Elp4 (elongator acetyltransferase complex subunit 4)
- Fam120a (family with sequence similarity 120, member A)
- Fam167a (family with sequence similarity 167, member A)
- Fam222b (family with sequence similarity 222, member B)
- Fam53b (family with sequence similarity 53, member B)
- Fbn2 (fibrillin 2)
- Fgf14 (fibroblast growth factor 14)
- Fign (fidgetin)
- Foxp1 (forkhead box P1)
- Foxp2 (forkhead box P2)
- Frrs1l (ferric-chelate reductase 1 like)
- Frs2 (fibroblast growth factor receptor substrate 2)
- Fry (FRY microtubule binding protein)
- Galnt18 (polypeptide N-acetylgalactosaminyltransferase 18)
- Grm1 (glutamate receptor, metabotropic 1)
- Gtf2a1 (general transcription factor II A, 1)
- H3f3a (H3.3 histone A)
- Hmbox1 (homeobox containing 1)
- Igsf3 (immunoglobulin superfamily, member 3)
- Il1rapl1 (interleukin 1 receptor accessory protein-like 1)
- Il34 (interleukin 34)
- Ipo7 (importin 7)
- Itgb8 (integrin beta 8)
- Klf7 (Kruppel-like transcription factor 7 (ubiquitous))
- Kpna2 (karyopherin subunit alpha 2)
- Lhfpl2 (lipoma HMGIC fusion partner-like 2)
- Lhx8 (LIM homeobox protein 8)
- Luc7l3 (LUC7-like 3 (S. cerevisiae))
- Map3k14 (mitogen-activated protein kinase kinase kinase 14)
- Mapre1 (microtubule-associated protein, RP/EB family, member 1)
- Marcks (myristoylated alanine rich protein kinase C substrate)
- Mon2 (MON2 homolog, regulator of endosome to Golgi trafficking)
- Mosmo (modulator of smoothened)
- Mterf2 (mitochondrial transcription termination factor 2)
- Myt1l (myelin transcription factor 1-like)
- Nanos1 (nanos C2HC-type zinc finger 1)
- Ndfip1 (Nedd4 family interacting protein 1)
- Nufip2 (nuclear FMR1 interacting protein 2)
- Pbx3 (pre B cell leukemia homeobox 3)
- Pdgfa (platelet derived growth factor, alpha)
- Pdik1l (PDLIM1 interacting kinase 1 like)
- Phc2 (polyhomeotic 2)
- Phf12 (PHD finger protein 12)
- Piezo2 (piezo-type mechanosensitive ion channel component 2)
- Ppp1r15b (protein phosphatase 1, regulatory subunit 15B)
- Ppp2r2a (protein phosphatase 2, regulatory subunit B, alpha)
- Prkacb (protein kinase, cAMP dependent, catalytic, beta)
- Ptbp2 (polypyrimidine tract binding protein 2)
- Ptbp3 (polypyrimidine tract binding protein 3)
- Ranbp2 (RAN binding protein 2)
- Rc3h2 (ring finger and CCCH-type zinc finger domains 2)
- Rnf44 (ring finger protein 44)
- Rnps1 (RNA binding protein with serine rich domain 1)
- Rsf1 (remodeling and spacing factor 1)
- Runx2 (runt related transcription factor 2)
- S100pbp (S100P binding protein)
- Sec23ip (Sec23 interacting protein)
- Sec62 (SEC62 homolog, preprotein translocation)
- Sh3bp4 (SH3-domain binding protein 4)
- Sh3pxd2b (SH3 and PX domains 2B)
- Slc4a4 (solute carrier family 4 (anion exchanger), member 4)
- Slitrk5 (SLIT and NTRK-like family, member 5)
- Smad4 (SMAD family member 4)
- Snx29 (sorting nexin 29)
- Sox1 (SRY (sex determining region Y)-box 1)
- Srsf2 (serine and arginine-rich splicing factor 2)
- Stox2 (storkhead box 2)
- Swt1 (SWT1 RNA endoribonuclease homolog (S. cerevisiae))
- Tbc1d22b (TBC1 domain family, member 22B)
- Tcf4 (transcription factor 4)
- Tcf7l2 (transcription factor 7 like 2, T cell specific, HMG box)
- Tiparp (TCDD-inducible poly(ADP-ribose) polymerase)
- Tmf1 (TATA element modulatory factor 1)
- Tnrc6c (trinucleotide repeat containing 6c)
- Tor1aip1 (torsin A interacting protein 1)
- Trabd2b (TraB domain containing 2B)
- Ubn2 (ubinuclein 2)
- Usp7 (ubiquitin specific peptidase 7)
- Wls (wntless WNT ligand secretion mediator)
- Ythdc1 (YTH domain containing 1)
- Zfand5 (zinc finger, AN1-type domain 5)
- Zfhx3 (zinc finger homeobox 3)
- Zfp113 (zinc finger protein 113)
- Zfp326 (zinc finger protein 326)
- Zfp593 (zinc finger protein 593)
- Zfp618 (zinc finger protein 618)
- Zmym2 (zinc finger, MYM-type 2)

Predicted targets whose best site is 7mer-m8 (93):
Azi2, Usp6nl, Pura, Kansl1, Crebzf, Mapk10, Cc2d1b, Hoxc10, Map3k2, Slc25a37, Cbfb, Pogz, Nipal4, Rab3gap2, Osbpl7, Arid1a, Usp27x, Spred2, Arrdc3, Ywhag, Sema3b, Rfx3, Shank2, Vgll4, Myo10,
Fbxo28, Nfyb, Gbx2, Zfpm2, Phf2, Ppp3r1, Eml6, Lrfn2, Stx1b, Ptgr3, Ptchd1, Gpm6a, Ro60, Igf2bp2, Map3k10, Plekha6, Meis1, Sema6d, Zyx, Ankhd1, Tasor, Timp3, Dnajc14, Plppr1, Slc16a6,
Tacc1, Canx, Rab1a, Pdzrn4, Tlnrd1, Ajm1, Vezf1, Rrp12, Pkdcc, Tlk1, Bmp2k, Caprin2, Gnai3, Gnai2, Adam11, Dgke, Fnip2, Thrb, Nkiras1, Axin2, Smndc1, Nlk, Rsbn1l, Nfatc3, Agfg1,
Vkorc1l1, Socs7, Commd1, Zeb2, Uri1, Fat2, Khdrbs2, Loxl3, Eif4e3, Mark1, Nnt, Ankib1, Chmp4b, Nr2c2, Mios, Gucy1a2, Rph3a, Camta1

Predicted targets whose best site is 8mer (190):
1110002E22Rik, 2510009E07Rik, Aadacl3, Adam22, Add3, Agps, AI593442, Ammecr1, Angptl2, Ank2, Ankrd52, Ap3b2, Arf4, Arhgap32, Arnt, Asph, Atad2b, Atf7, Atosa, Atp2b3, Atpaf1, Atxn1, Bbc3, Bcl2l11, Bend4,
Bicdl1, Bmf, Braf, Brwd3, Btg2, C2cd2, C8a, Cacnb4, Camk1d, Casz1, Cd164, Cd4, Cdk19, Cdkn1b, Cdkn1c, Cdv3, Cers4, Chchd2l2, Chd2, Chsy1, Clvs2, Coa5, Cox5a, Cpne8, Cpped1,
Ctcf, Dcaf12, Dcun1d1, Ddit4, Dennd1b, Dhx36, Dmrt3, Dnajc3, Dpp8, Eif3j1, Eif3j2, Eif5a2, Emx2, Erbb4, Esr1, Ets1, Ets2, Etv3, Fadd, Fermt2, Fmr1, Fndc3a, Fos, Foxn2, Gab1,
Gab2, Gabra1, Gal3st4, Ghr, Gja1, Gpbp1, Gpr165, Hectd2, Hipk1, Hipk2, Hipk3, Hnrnpa3, Ikzf4, Ina, Irf2, Irx5, Itgb3, Kcnh7, Kif16b, Kit, Kmt2c, Lclat1, Lcor, Lifr, Lmx1a,
Lrrtm2, Malsu1, Map3k13, Mapk6, Mdm4, Megf9, Mex3a, Mfn2, Mgat4a, Mia3, Midn, Mier3, Mllt6, Msl2, Mylip, Naa25, Nap1l5, Nbeal1, Nova1, Nrg1, Nrk, Ntf3, Oxa1l, Pafah1b1, Paip1,
Paip2, Pak1, Pcdha10, Pde3a, Plcl2, Plekha2, Ppargc1a, Prdm11, Prrg3, Prune1, Psma8, Ptchd4, Qki, Ralgapa1, Rbm24, Rfk, Rfx7, Rgs17, Rgs8, Rims3, Rreb1, Sbk1, Sesn3, Shprh, Slc16a12,
Slc1a2, Slc2a12, Slc2a2, Slc30a6, Slc38a1, Slc6a1, Slco1a4, Smarca5, Snap29, Sncb, Spata6, Spats2l, Sptssa, St8sia1, Stn1, Styx, Sun2, Tbx15, Tcf12, Tet1, Tle3, Tmcc1, Tmem51, Tox, Trps1,
Ttc28, Ube2g1, Ube2j1, Usp9x, Vapb, Vash1, Wdpcp, Wdr37, Wdr47, Wnk3, Zbtb39, Zfp36l2, Zfp385a, Zfp652, Zim1
